localization within membrane
Escherichia coli K-12, Gene Ontology annotations

Any process in which a substance or cellular entity, such as a protein complex or organelle, is transported to, and/or maintained in, a specific location within a membrane.

Identifier: GO:0051668
Synonyms: establishment and maintenance of localization in membrane; establishment and maintenance of position in membrane; localisation within membrane; localization to membrane
Parent terms: is a cellular localization
Child terms with annotated genes: lipoprotein localization to membrane (5); protein localization to membrane (4); establishment of protein localization to membrane (13)
Aspect: biological process
Evidence codes: IEA electronic annotation

Genes annotated directly (1):
- tamA (translocation and assembly module subunit TamA): involved in, IEA

Further genes annotated to more specific terms (19):
bamA bamB bamC bamD bamE ffh ftsY lolA lolB lolC lolD lolE secA secE secG secY tamB yidC yidD
